Set: PMC10351128-12943 2023 1816 MOESM1 ESM.pdf-25-MST1R MST1R
Species: Homo sapiens
Database: Enrichr library Rummagene kinases
Study: PMC10351128
Set type: gene sets mined from supplementary tables of open-access papers
Resource: https://rummagene.com/

Genes (43):
- COL1A1 (collagen type I alpha 1 chain)
- GRB2 (growth factor receptor bound protein 2)
- LY96 (lymphocyte antigen 96)
- CD48 (CD48 molecule)
- KRT7 (keratin 7)
- ASNS (asparagine synthetase (glutamine-hydrolyzing))
- TOP2A (DNA topoisomerase II alpha)
- MCM4 (minichromosome maintenance complex component 4)
- BCL2 (BCL2 apoptosis regulator)
- NDUFA11 (NADH:ubiquinone oxidoreductase subunit A11)
- MAP3K1 (mitogen-activated protein kinase kinase kinase 1)
- FOXC1 (forkhead box C1)
- CCL5 (C-C motif chemokine ligand 5)
- FLNA (filamin A)
- MAPKAPK2 (MAPK activated protein kinase 2)
- NLRC5 (NLR family CARD domain containing 5)
- CTSW (cathepsin W)
- PDGFC (platelet derived growth factor C)
- COX6B1 (cytochrome c oxidase subunit 6B1)
- JAM3 (junctional adhesion molecule 3)
- CD83 (CD83 molecule)
- PFKFB3 (6-phosphofructo-2-kinase/fructose-2,6-biphosphatase 3)
- TGFB2 (transforming growth factor beta 2)
- JAK2 (Janus kinase 2)
- MFNG (MFNG O-fucosylpeptide 3-beta-N-acetylglucosaminyltransferase)
- NOTCH3 (notch receptor 3)
- DIPK2B (divergent protein kinase domain 2B)
- TNFRSF12A (TNF receptor superfamily member 12A)
- SOS2 (SOS Ras/Rho guanine nucleotide exchange factor 2)
- CCNB1 (cyclin B1)
- CACNB3 (calcium voltage-gated channel auxiliary subunit beta 3)
- TNFRSF14 (TNF receptor superfamily member 14)
- CD200 (CD200 molecule)
- C1QBP (complement C1q binding protein)
- NDUFA7 (NADH:ubiquinone oxidoreductase subunit A7)
- STMN1 (stathmin 1)
- CCND2 (cyclin D2)
- ANLN (anillin, actin binding protein)
- STAT3 (signal transducer and activator of transcription 3)
- CD2 (CD2 molecule)
- U2AF1 (U2 small nuclear RNA auxiliary factor 1)
- PHGDH (phosphoglycerate dehydrogenase)
- FGFR1 (fibroblast growth factor receptor 1)
